Organism: Homo sapiens
Source: miEAA, NPInter mature

microRNAs (9):
- hsa-miR-15b-5p
- hsa-miR-16-1-3p
- hsa-miR-195-3p
- hsa-miR-424-5p
- hsa-miR-4264
- hsa-miR-497-3p
- hsa-miR-503-3p
- hsa-miR-642a-5p
- hsa-miR-873-5p

microRNA set: RBM20
